glycine transport
Mus musculus, Gene Ontology annotations

The directed movement of glycine, aminoethanoic acid, into, out of or within a cell, or between cells, by means of some agent such as a transporter or pore.

Identifier: GO:0015816
Parent terms: is a neutral amino acid transport; is a carboxylic acid transport; is a nitrogen compound transport
Child terms with annotated genes: glycine secretion (1); glycine import across plasma membrane (6); glycine import into mitochondrion (1)
Aspect: biological process
Evidence codes: IBA biological aspect of ancestor; IDA direct assay; IEA electronic annotation; IMP mutant phenotype; ISO sequence orthology; ISS sequence or structural similarity

Genes annotated directly (12):
- Slc7a8 (solute carrier family 7 (cationic amino acid transporter, y+ system), member 8): involved in, IMP (part of choroid plexus epithelial cell) PMID:32046769; IEA
- Slc6a20b (solute carrier family 6 (neurotransmitter transporter), member 20B): involved in, ISO
- Slc7a10 (solute carrier family 7 (cationic amino acid transporter, y+ system), member 10): involved in, IDA PMID:25755256; IEA
- Slc6a20a (solute carrier family 6 (neurotransmitter transporter), member 20A): involved in, ISO
- Slc36a3 (solute carrier family 36 (proton/amino acid symporter), member 3): involved in, IBA
- Slc36a1 (solute carrier family 36 (proton/amino acid symporter), member 1): acts upstream of or within, IDA PMID:11959859 | involved in, IBA
- Slc32a1 (solute carrier family 32 (GABA vesicular transporter), member 1): acts upstream of or within, IDA PMID:9395291 | involved in, IDA PMID:16701208; IDA PMID:26912364; IBA; ISO; 1 more
- Slc6a17 (solute carrier family 6 (neurotransmitter transporter), member 17): involved in, ISS; IBA; ISO; IEA
- Slc36a2 (solute carrier family 36 (proton/amino acid symporter), member 2): acts upstream of or within, IDA PMID:11959859 | involved in, IBA
- Slc6a9 (solute carrier family 6 (neurotransmitter transporter, glycine), member 9): acts upstream of or within, IDA (occurs in brain) PMID:1618338 | involved in, IMP PMID:14622582; IMP (occurs in forebrain) PMID:15159536
- Slc38a5 (solute carrier family 38, member 5): involved in, IBA; ISO; IEA
- Slc6a5 (solute carrier family 6 (neurotransmitter transporter, glycine), member 5): involved in, ISO

Genes annotated directly: involved in, IEA (4):
Slc38a1, Slc38a2, Slc38a4, Slc6a19

Further genes annotated to more specific terms (3):
Slc6a14, Slc25a38, Slc6a7
